# Eosinophilia

Organism: Homo sapiens
Source: Harmonizome dataset DisGeNET Gene-Disease Associations
Set type: disease
Association: gene-disease associations curated from genetic association studies
Measurement: genetic association by data aggregation from genome-wide association and other genetic association studies

Genes (485):
IGH, CCT3, MYB, CD34, ADA, LRRC31, TP53BP1, RAG2, BNC2, RBM8A, CHIC2, MYH11, RBMY1A1, DBNL, IL2, ICAM1, ABL1, CCL3, SLC27A4, OSM, IFNLR1, AREG, THY1, CTNNBL1, DSG1,
VDR, S100A4, THSD7A, CRYGC, IRF3, CXCR6, MAP2K3, MYH9, CLC, KIT, TNFRSF4, IL7R, IL37, WNK1, HES1, ACAD8, SLC6A3, MMP14, IFNA1, MBL2, CCR4, MMP2, NR3C1, TNFRSF10C, RRAGA,
BTNL2, ISG20, ATP12A, MAPK3, TNFSF14, OXR1, CEP85L, CCL16, DNM1, SLC9C2, CD1A, GORASP1, BCL6, CRLF2, HLA-DRB1, DEFB4A, PCM1, THBD, DOCK8, SLC67A1, TRIM8, CD200R1, MAP3K8, CXCL10, LOX,
CASP10, VCAM1, IL4R, IL9R, FOXN1, MTHFR, IL10, IL33, PARP9, CYBA, SYNPO, ITGB7, LTC4S, AGA, CCND1, P2RX4, ANO1, CCL17, RTEL1, CD247, GPR160, TSLP, MAPK14, PLA2G5, BID,
ESR1, GCA, ARG1, BCHE, CD300LF, ITGB2, IL2RG, SFTPD, NUMA1, FKBP4, FLT3, DCC, PREP, RBM45, CCR8, CCDC81, IL36RN, PRKCD, LTB4R2, GCG, DHTKD1, HAVCR1, LALBA, SLC27A5, FOXP3,
CLEC10A, IL5RA, GATA2, ICAM3, PLG, GOLGB1, CYP2D6, PRTN3, CPSF4, FAP, GATA3, CD4, CRK, TGFB1, P2RY6, RUNX1, CARD11, HLA-DQA1, CLEC16A, AOC1, NLRP3, PPARG, ESR2, TWIST1, OXER1,
TNK2, SERPINB12, GYPA, POSTN, FASLG, MPG, PDPN, S100A12, TNFSF10, MMP1, CCL24, CPA4, CMAS, IL17F, CTLA4, HSPG2, WT1, SRSF2, GFER, RELA, WDR36, ALOX5, CD68, FLCN, XKR6,
IL3, LIG4, PCLAF, TET1, FLNC, HLA-DRB4, SHROOM3, GRB2, PTGDR, CCL18, MYDGF, BECN1, PTGS2, CD2, CD3D, BCL11B, RAB27A, RARS1, STAT5B, P2RY12, IFNB1, PTPN22, GFI1, HAVCR2, SOAT1,
CPA3, HMGB1, F2RL1, AGXT, IL9, DERL1, TLR4, MID1, CCL11, CCR3, CD80, BNIP3, STAT6, FGFR1, CCL13, PRKN, TNFRSF14, SLC9A3, CCP110, HPGDS, GABPA, CD3E, CD1D, PDCD1, BDNF,
TRAF4, TRAF3IP2, IFFO2, SERPINB10, SPRR3, TLR2, IL13, ATP4A, P2RX6, LOC102724197, TRB, TNFSF4, CCL26, IL17D, FFAR3, PTGDS, CEACAM8, S100A7, MYD88, NKX2-1, SGSH, GRM5, RNASE2, NOS2, POMP,
CPOX, ITGAM, PDGFRB, CX3CR1, HS2ST1, SPINK5, KLF13, SCN1A, IL33R, DEFB103A, IL11, LAMC2, TP63, IL15RA, LGALS9, ETV6, FKBP5, IL27, KLK7, ELANE, KNG1, NFE2L2, IL1A, ZAP70, COX5A,
IFNA2, MAPK8IP2, CLDN7, IL21, KCNJ2, SIGLEC8, KITLG, FST, AR, MAPK1, SELL, RBMY1D, KMT2A, TIMELESS, SAFB, IKBKG, CCR1, NDST1, FAS, CEL, PGM3, RSAD2, GGTLC1, SLC25A25, SLC26A3,
OR10A4, CAT, EBI3, QPCT, ABCB11, SFTPA2, SHARPIN, GLP1R, MIF, ANKRD27, CEP295NL, CHD7, STAT5A, SPP1, AHSA1, SCNN1B, COX8A, POLDIP2, MEAK7, PTGDR2, OGDHL, FLG, MMP9, PGD, TYK2,
STC1, TNC, FEV, SLC52A1, TIMP2, DEFB4B, ANXA5, JAK2, FN1, CLDN1, SLC29A2, CAPN3, RNASE3, ETNK1, NOS1, SRP54, COL17A1, CCL5, CXCL8, CALB2, IL17A, CBFB, IL6ST, ANPEP, ASXL1,
FCER2, IL6, BCL2, FIP1L1, JAZF1, ABCB1, STAT3, SPINK7, CTNND2, AIMP2, TRPV1, LRRC32, LCT, RHOF, CAMP, CCDC88C, GATA1, DDR1, HSF2BP, FGF9, IFNA13, TFDP1, SLC46A1, MMP12, ERVW-1,
SPAG9, IL15, EMSY, FOXP1, NFATC2, F2, IL4, LPCAT1, SERPINA1, KIF17, IL18R1, SH2B3, LGMN, RASGRP1, TET2, CYP2C19, TCIRG1, PDF, LEPR, PRG2, ADAM17, DEFB103B, IL2RA, IL32, TLR9,
ICOSLG, CYP2B6, PTX3, CAPN5, CAPN14, IL27RA, MUL1, TNF, TLR3, ARHGEF5, RNF19A, ORMDL3, GPT, BCL11A, EIF4EBP1, IFNGR1, CSF3, LOC105371045, CRNN, ALOX15, IL22, GRAP2, ACR, AHR, IL1B,
EPC2, SDC2, CBFA2T3, CCL25, KLHL27, LTBR, CNR2, IKZF2, RAG1, NANOS2, DRD2, CBLL2, PARP1, ACOT7, EPX, IFNG, HIF1A, LEP, BCR, IL25, CBLIF, SYT1, RRBP1, CCL4, CRP,
IL5, CD86, FANCB, CNTRL, BRAF, SMAD2, MPO, PTPA, CHIA, EXTL3, STAT1, FABP4, CLCA1, NR1I2, ACTB, TAC4, CSF2, HBS1L, DCLRE1C, GJA1, COL8A2, DTD1, ABCC2, KLK6, IL18,
PDGFRA, TAC1, DST, TRIP11, IRF7, COL1A1, CD44, REEP5, CCL2, PANK2

Link: https://www.disgenet.org/browser/0/1/0/C0742965
